# deaminase activity

Organism: Gallus gallus
Source: Gene Ontology annotations
Aspect: molecular function
Evidence codes: IBA biological aspect of ancestor; IEA electronic annotation

Catalysis of the removal of an amino group from a substrate, producing a substituted or nonsubstituted ammonia (NH4+/NH2R).

Genes annotated directly (1):
- RIDA (reactive intermediate imine deaminase A homolog): enables, IBA

Genes annotated directly: enables, IEA (6):
- AMPD2 (adenosine monophosphate deaminase 2)
- AMPD1 (adenosine monophosphate deaminase 1)
- ADAL (adenosine deaminase like)
- AMPD3 (adenosine monophosphate deaminase 3)
- CECR1 (cat eye syndrome chromosome region, candidate 1)
- ADA (adenosine deaminase)

Further genes annotated to more specific terms (15):
- ADAR (adenosine deaminase, RNA specific)
- ADARB1 (adenosine deaminase, RNA specific B1)
- ADARB2 (adenosine deaminase, RNA specific B2 (inactive))
- ADAT1 (adenosine deaminase, tRNA specific 1)
- ADAT2 (adenosine deaminase, tRNA specific 2)
- AICDA (activation induced cytidine deaminase)
- APOBEC2 (apolipoprotein B mRNA editing enzyme catalytic subunit 2)
- CDA (cytidine deaminase)
- CDADC1 (cytidine and dCMP deaminase domain containing 1)
- DCTD (dCMP deaminase)
- GDA (guanine deaminase)
- GNPDA1 (glucosamine-6-phosphate deaminase 1)
- GNPDA2 (glucosamine-6-phosphate deaminase 2)
- LOC107051715 (uncharacterized LOC107051715)
- O93526

Identifier: GO:0019239
Parent terms: is a hydrolase activity, acting on carbon-nitrogen (but not peptide) bonds
Child terms with annotated genes: double-stranded RNA adenosine deaminase activity (4); adenosine deaminase activity (9); cytidine deaminase activity (5); dCMP deaminase activity (2); glucosamine-6-phosphate deaminase activity (2); dCTP deaminase activity (1); guanine deaminase activity (1); 2'-deoxyadenosine deaminase activity (1); adenosine-phosphate deaminase activity (3); N6-methyl-AMP deaminase activity (1)
